Organism: Homo sapiens
Source: Enrichr library PFOCR Pathways 2023
Set type: genes read from a pathway figure of a published paper
Resource: https://pfocr.wikipathways.org/

Genes (9):
ATM, ATR, AURKB, BLM, CDC25A, CHEK1, MAX, MRE11, MYCN

Gene set: PMC7145987 F4
Study: PMC7145987
